GO term: telomerase inhibitor activity
Species: Macaca mulatta
Database: Gene Ontology annotations
Description: Binds to and stops, prevents or reduces the activity of telomerase.
Identifier: GO:0010521
Parent terms: is a enzyme inhibitor activity
Aspect: molecular function
Evidence codes: IBA biological aspect of ancestor; IEA electronic annotation

Genes annotated directly (6):
- SOX7 (SRY-box transcription factor 7): enables, IBA; IEA
- TNKS (tankyrase): enables, IEA
- CDK3 (cyclin dependent kinase 3): enables, IBA
- POT1 (protection of telomeres 1): enables, IBA; IEA
- PIF1 (PIF1 5'-to-3' DNA helicase): enables, IEA
- ACD (ACD shelterin complex subunit and telomerase recruitment factor): enables, IEA
